Organism: Drosophila melanogaster
Source: Alliance of Genome Resources disease annotations
Evidence codes: IEA electronic annotation

Associated genes (19):
- CD98hc (CD98 heavy chain): marker via orthology, IEA based on SLC3A2 (Hsa)
- CycD (Cyclin D): marker via orthology, IEA based on CCND1 (Hsa)
- D (Dichaete): marker via orthology, IEA based on SOX2 (Hsa)
- Diap1 (Death-associated inhibitor of apoptosis 1): marker via orthology, IEA based on BIRC2 (Hsa)
- Diap2 (Death-associated inhibitor of apoptosis 2): marker via orthology, IEA based on BIRC2 (Hsa)
- Eaat1 (Excitatory amino acid transporter 1): marker via orthology, IEA based on SLC1A5 (Hsa)
- Egfr (Epidermal growth factor receptor): marker via orthology, IEA based on ERBB3 (Hsa); IEA based on ERBB4 (Hsa)
- FANCI (Fanconi anemia complementation group I): marker via orthology, IEA based on FANCI (Hsa)
- Fancl (fancl): marker via orthology, IEA based on FANCL (Hsa)
- Fancm (Fanconi anemia group M helicase): marker via orthology, IEA based on FANCM (Hsa)
- gb (genderblind): marker via orthology, IEA based on SLC7A11 (Hsa)
- hop (hopscotch): marker via orthology, IEA based on Jak3 (Rno)
- JhI-21 (Juvenile hormone Inducible-21): marker via orthology, IEA based on SLC7A5 (Hsa)
- Jra (Jun-related antigen): marker via orthology, IEA based on JUN (Hsa), JUNB (Hsa), JUND (Hsa)
- kay (kayak): marker via orthology, IEA based on FOS (Hsa), FOSL1 (Hsa), FOSL2 (Hsa)
- Mkk4 (MAP kinase kinase 4): marker via orthology, IEA based on MAP2K4 (Hsa)
- mnd (minidiscs): marker via orthology, IEA based on SLC7A5 (Hsa)
- p53 (p53): marker via orthology, IEA based on Tp53 (Rno)
- Psi (P-element somatic inhibitor): marker via orthology, IEA based on FUBP1 (Hsa)

Disease: tongue squamous cell carcinoma
A head and neck squamous cell carcinoma that is located in the tongue.
Identifier: DOID:0050865
Synonyms: SCCT
Parent terms: is a head and neck squamous cell carcinoma; is a tongue cancer
